Structure: trunk somite (part 2 of 2)
Species: Mus musculus
Database: Alliance of Genome Resources curated wild-type expression
Identifier: EMAPA:16184
Parent terms: is a somite; part of trunk paraxial mesenchyme
Child terms with annotated genes: somite 05 (17); somite 06 (12); somite 07 (9); somite 08 (6); somite 09 (8); somite 10 (9); somite 11 (11); somite 12 (13); somite 13 (9); somite 14 (6); somite 15 (5); somite 16 (5); somite 17 (5); somite 18 (4); somite 19 (4); somite 20 (5); somite 21 (5); somite 22 (5); somite 23 (4); somite 24 (3); somite 25 (3); somite 26 (3); somite 27 (3); somite 28 (3); somite 29 (2); somite 30 (2); trunk dermomyotome (145); trunk sclerotome (66)
Aspect: anatomical structure

Genes expressed here, continued:
- Tardbp: (TS19, RNA in situ) PMID:20059953; (TS17, RNA in situ) PMID:20059953; 1 more
- Tcf12: (TS17, RNA in situ) PMID:20059953; (TS19, RNA in situ) PMID:20059953; 1 more
- Hoxa10: (TS19, RNA in situ) PMID:20059953
- Dsp: (TS18, RNA in situ) PMID:17576135
- Elavl2: (TS15, RNA in situ) PMID:20059953; (TS17, RNA in situ) PMID:20059953; 1 more
- Emx2: (TS19, RNA in situ) PMID:20059953; (TS17, RNA in situ) PMID:20059953
- Btg1: (TS15, RNA in situ) PMID:20059953; (TS19, RNA in situ) PMID:20059953; 1 more
- Cited2: (TS13, RNA in situ) PMID:9533950
- Egln3: (TS13, immunohistochemistry) PMID:10543731; (TS15, immunohistochemistry) PMID:10543731
- Cdx1: (TS14, immunohistochemistry) PMID:7900985; (TS12, immunohistochemistry) PMID:7900985; 5 more
- Sirt1: (TS19, RNA in situ) PMID:20059953
- Hoxc10: (TS15, RNA in situ) PMID:20059953; (TS19, RNA in situ) PMID:20059953; 1 more
- Pla2g6: (TS17, RNA in situ) PMID:20059953
- Zfp521: (TS19, RNA in situ) PMID:20059953; (TS15, RNA in situ) PMID:20059953; 1 more
- Des (desmin): (TS17, immunohistochemistry) PMID:9806916; (TS19, immunohistochemistry) PMID:10898959
- Col5a1: (TS19, RNA in situ) PMID:15383546
- Drgx: (TS19, RNA in situ) PMID:20059953
- Resf1: (TS19, RNA in situ) PMID:15861396
- Zdhhc6: (TS19, RNA in situ) PMID:20059953
- Fn1: (TS13, RNA in situ) PMID:9022061; (TS17, immunohistochemistry) PMID:7536655; 2 more
- Ncam1 (neural cell adhesion molecule 1): (TS14, immunohistochemistry) PMID:8330525; (TS13, immunohistochemistry) PMID:8330525; 2 more
- Lmx1a: (TS19, RNA in situ) PMID:20059953
- Wwtr1: (TS15, RNA in situ) PMID:16300735; (TS15, RNA in situ) PMID:20059953; 3 more
- Mir130a: (TS17, RNA in situ) PMID:20558326
- Tfec: (TS19, RNA in situ) PMID:20059953
- Itga4: (TS15, immunohistochemistry) PMID:9758701; (TS18, immunohistochemistry) PMID:9758701
- Tfam: (TS17, RNA in situ) PMID:20059953; (TS15, RNA in situ) PMID:20059953
- Wnt11: (TS15, RNA in situ) PMID:7547479; (TS15, RNA in situ) PMID:8951078; 1 more
- Wnt6: (TS15, RNA in situ) PMID:8275860
- Ociad1: (TS15, RNA in situ) PMID:12889067
- Hspg2: (TS16, immunohistochemistry) PMID:8951060
- Ybx3: (TS19, RNA in situ) PMID:20059953; (TS19, RNA in situ) PMID:16954378; 2 more
- Trpc3: (TS19, RNA in situ) PMID:20059953
- Trps1: (TS19, RNA in situ) PMID:20059953
- Dicer1: (TS19, RNA in situ) PMID:16036130
- Nkx3-1: (TS19, knock-in reporter) PMID:12204261; (TS19, RNA in situ) PMID:20059953; 3 more
- Alyref: (TS19, RNA in situ) PMID:20059953; (TS17, RNA in situ) PMID:20059953
- Zscan2: (TS17, RNA in situ) PMID:20059953
- Fgf6: (TS16, RNA in situ) PMID:8565825; (TS15, RNA in situ) PMID:8565825; 1 more
- Pml: (TS19, RNA in situ) PMID:20059953; (TS17, RNA in situ) PMID:20059953
- Slc19a1: (TS15, RNA in situ) PMID:12466855
- Zbtb17 (zinc finger and BTB domain containing 17): (TS19, RNA in situ) PMID:20059953
- Klf6: (TS19, RNA in situ) PMID:20059953; (TS15, RNA in situ) PMID:20059953; 1 more
- Cic: (TS17, RNA in situ) PMID:20059953; (TS19, RNA in situ) PMID:20059953
- Rbp1: (TS16, immunohistochemistry) PMID:8392461; (TS14, RNA in situ) PMID:1849812; 1 more
- Bcas3: (TS15, RNA in situ) PMID:16099728
- Vdac1: (TS18, immunohistochemistry) PMID:17049929
- Ssbp4: (TS17, RNA in situ) PMID:20059953
- Mab21l2: (TS16, RNA in situ) PMID:10495284; (TS18, RNA in situ) PMID:10495284
- Jun: (TS14, RNA in situ) PMID:12798298; (TS19, RNA in situ) PMID:20059953; 1 more
- Snai1: (TS17, RNA in situ) PMID:1483390; (TS17, RNA in situ) PMID:20059953; 3 more
- Ybx1: (TS15, RNA in situ) PMID:20059953; (TS17, RNA in situ) PMID:20059953; 2 more
- Ephb2: (TS16, RNA in situ) PMID:12217323
- Acta1 (actin alpha 1, skeletal muscle): (TS16, RNA in situ) PMID:3075543
- Sirt2: (TS19, RNA in situ) PMID:20059953
- Daam1: (TS13, RNA in situ) PMID:15533824; (TS17, RNA in situ) PMID:15533824; 1 more
- Zeb2: (TS15, RNA in situ) PMID:20059953; (TS19, RNA in situ) PMID:20059953; 1 more
- Nkd2: (TS15, RNA in situ) PMID:20059953; (TS17, RNA in situ) PMID:20059953; 1 more
- Cdk4: (TS17, RNA in situ) PMID:20059953; (TS19, RNA in situ) PMID:20059953; 1 more
- Carm1: (TS15, RNA in situ) PMID:20059953; (TS17, RNA in situ) PMID:20059953; 1 more
- Nsmce3: (TS19, RNA in situ) PMID:20059953
- Sp5: (TS17, RNA in situ) PMID:20059953; (TS12, RNA in situ) PMID:11231070; 2 more
- Bnc1 (basonuclin zinc finger protein 1): (TS17, RNA in situ) PMID:20059953; (TS19, RNA in situ) PMID:20059953; 1 more
- Map4: (TS18, RNA in situ) PMID:8631255
- Lrrk2: (TS13, RNA in situ) PMID:20403420
- Trpc4: (TS19, RNA in situ) PMID:20059953
- Nck1: (TS17, knock-in reporter) PMID:12808099
- Hoxd9: (TS17, RNA in situ) PMID:20059953; (TS17, RNA in situ) PMID:11335109
- Gsc (goosecoid homeobox): (TS17, RNA in situ) PMID:20059953
- Nfib: (TS19, RNA in situ) PMID:20059953
- Tfe3: (TS15, RNA in situ) PMID:20059953; (TS17, RNA in situ) PMID:20059953
- Sel1l: (TS19, RNA in situ) PMID:9858735
- Ran: (TS12, RNA in situ) PMID:11900983; (TS13, RNA in situ) PMID:11900983
- Zfp866: (TS19, RNA in situ) PMID:20059953
- Tcf4: (TS17, RNA in situ) PMID:20059953; (TS19, RNA in situ) PMID:20059953
- Smyd1: (TS15, RNA in situ) PMID:20059953; (TS17, RNA in situ) PMID:20059953; 1 more
- Zfp39: (TS19, RNA in situ) PMID:20059953
- Cxadr (coxsackie virus and adenovirus receptor): (TS15, RNA in situ) PMID:12466855
- Eya4: (TS19, RNA in situ) PMID:20059953; (TS15, RNA in situ) PMID:20059953; 2 more
- Prkar1a: (TS19, RNA in situ) PMID:20059953
- Zfp217: (TS15, RT-PCR) PMID:12781685
- Scx: (TS17, RNA in situ) PMID:7729571; (TS17, RNA in situ) PMID:20059953; 1 more
- Nfya: (TS19, RNA in situ) PMID:20059953; (TS17, RNA in situ) PMID:20059953; 1 more
- Prtg: (TS15, RNA in situ) PMID:16881056
- Ehmt2: (TS17, RNA in situ) PMID:20059953; (TS15, RNA in situ) PMID:20059953
- Foxp1: (TS17, RNA in situ) PMID:20059953
- Gli1: (TS19, RNA in situ) PMID:20059953; (TS17, RNA in situ) PMID:20059953; 1 more
- Ccnd1: (TS13, RNA in situ) PMID:15155580
- Elf2: (TS17, RNA in situ) PMID:20059953
- Slc35a5: (TS15, RT-PCR) PMID:12781685
- Pou1f1: (TS15, RNA in situ) PMID:20059953; (TS19, RNA in situ) PMID:20059953; 1 more
- Fli1: (TS19, RNA in situ) PMID:20059953; (TS15, RNA in situ) PMID:20059953; 1 more
- Bcs1l: (TS18, immunohistochemistry) PMID:17049929
- Sarnp: (TS17, RNA in situ) PMID:20059953
- Adra2a (adrenergic receptor, alpha 2a): (TS18, RNA in situ) PMID:9415717; (TS15, RNA in situ) PMID:9415717
- Lfng (LFNG O-fucosylpeptide 3-beta-N-acetylglucosaminyltransferase): (TS15, RNA in situ) PMID:10906448
- Gnas: (TS16, RNA in situ) PMID:11118888; (TS18, RNA in situ) PMID:11118888; 1 more
- Pdgfra: (TS19, RNA in situ) PMID:10208749; (TS15, RNA in situ) PMID:1322269; 3 more
- Foxd2: (TS14, RNA in situ) PMID:8375339
- Atf4: (TS14, RNA in situ) PMID:11025215; (TS12, RNA in situ) PMID:11025215
- Hoxd4: (TS15, RNA in situ) PMID:11959827; (TS15, RNA in situ) PMID:9360992; 5 more
- Tle5 (TLE family member 5, transcriptional modulator): (TS19, RNA in situ) PMID:20059953; (TS17, RNA in situ) PMID:20059953; 1 more
- Pou2f2 (POU domain, class 2, transcription factor 2): (TS19, RNA in situ) PMID:20059953
- Gja1: (TS15, immunohistochemistry) PMID:1315676
- Pax1: (TS19, RNA in situ) PMID:8155581; (TS19, RNA in situ) PMID:20059953; 12 more
- Xbp1: (TS15, RNA in situ) PMID:20059953; (TS17, RNA in situ) PMID:20059953; 3 more
- Tcap: (TS15, RNA in situ) PMID:9817758; (TS17, RNA in situ) PMID:9817758
- Ipo8: (TS15, RT-PCR) PMID:12781685
- Ptma: (TS17, RNA in situ) PMID:20059953; (TS15, RNA in situ) PMID:20059953
- Actc1: (TS17, RNA in situ) PMID:3075543; (TS17, RNA in situ) PMID:1618140; 3 more
- Asb2: (TS15, RNA in situ) PMID:20059953; (TS17, RNA in situ) PMID:20059953; 1 more
- E2f4: (TS17, RNA in situ) PMID:20059953
- Akr1a1: (TS13, RNA in situ) PMID:10842086
- Tle4: (TS12, RNA in situ) PMID:8892234; (TS14, RNA in situ) PMID:8892234
- Mycn: (TS17, RNA in situ) PMID:20059953; (TS15, RNA in situ) PMID:20059953; 2 more
- Cdca4: (TS19, RNA in situ) PMID:16546331; (TS17, RNA in situ) PMID:16546331
- Aldh1a2: (TS15, RNA in situ) PMID:9106168
- Twist1: (TS17, RNA in situ) PMID:20059953; (TS19, RNA in situ) PMID:20059953; 2 more
- Pkdcc: (TS15, RNA in situ) PMID:19268448
- Ldb1: (TS15, RT-PCR) PMID:12781685; (TS17, RNA in situ) PMID:20059953
- Dtna: (TS13, immunohistochemistry) PMID:15261837
- Kcne5: (TS17, RNA in situ) PMID:10493825
- Ptch1: (TS15, RNA in situ) PMID:10498679; (TS15, RNA in situ) PMID:8595881
- Creb3l2: (TS17, RNA in situ) PMID:20059953; (TS19, RNA in situ) PMID:20059953
- Hmgb2: (TS17, RNA in situ) PMID:20059953; (TS19, RNA in situ) PMID:20059953; 1 more
- Hoxa11: (TS16, RNA in situ) PMID:8099045
- Bmp5: (TS15, RNA in situ) PMID:10079236
- Khdrbs1: (TS15, RNA in situ) PMID:20059953; (TS19, RNA in situ) PMID:20059953; 1 more
- Sema3a: (TS15, RNA in situ) PMID:8817451
- Dgkz: (TS19, RNA in situ) PMID:9657393
- Col18a1 (collagen, type XVIII, alpha 1): (TS15, RNA in situ) PMID:12466855
- Hoxc5: (TS15, RNA in situ) PMID:20059953; (TS17, RNA in situ) PMID:20059953; 1 more
- Ptk7: (TS13, RNA in situ) PMID:15019986; (TS19, RNA in situ) PMID:15019986; 1 more
- Pknox2: (TS17, RNA in situ) PMID:20059953; (TS19, RNA in situ) PMID:20059953; 1 more
- Hoxb6: (TS17, RNA in situ) PMID:26800342
- Efnb2: (TS13, knock-in reporter) PMID:11880349
- Boc: (TS15, RNA in situ) PMID:11891987
- Zfp503: (TS13, RNA in situ) PMID:18351672
- Zbtb24: (TS19, RNA in situ) PMID:20059953
- Tef: (TS19, RNA in situ) PMID:20059953
- Nfatc4 (nuclear factor of activated T cells, cytoplasmic, calcineurin dependent 4): (TS17, RNA in situ) PMID:20059953; (TS15, RNA in situ) PMID:20059953; 1 more
- Mest: (TS15, RNA in situ) PMID:12781685; (TS15, RT-PCR) PMID:12781685
- Cavin2: (TS17, RNA in situ) PMID:20059953; (TS19, RNA in situ) PMID:20059953; 1 more
- Ankrd1: (TS17, RNA in situ) PMID:20059953; (TS19, RNA in situ) PMID:20059953; 1 more
- Tsc22d1: (TS17, RNA in situ) PMID:20059953; (TS19, RNA in situ) PMID:20059953; 1 more
- Rrad: (TS19, RNA in situ) PMID:16221735
- Myh8: (TS19, RNA in situ) PMID:8404542
- Zdhhc16: (TS19, RNA in situ) PMID:20059953
- Il17rd: (TS16, RNA in situ) PMID:11960706
- Tlx3 (T cell leukemia, homeobox 3): (TS17, RNA in situ) PMID:20059953; (TS19, RNA in situ) PMID:20059953
- Ing2: (TS17, RNA in situ) PMID:20059953; (TS19, RNA in situ) PMID:20059953; 1 more
- Clip2: (TS17, RNA in situ) PMID:20059953; (TS15, RNA in situ) PMID:20059953
- Pou4f2: (TS19, RNA in situ) PMID:20059953; (TS15, RNA in situ) PMID:20059953; 1 more
- Phf5a: (TS17, RNA in situ) PMID:20059953; (TS15, RNA in situ) PMID:20059953; 1 more
- Mecp2: (TS15, RNA in situ) PMID:15780747
- Rgs12: (TS19, immunohistochemistry) PMID:16145674
- Cd44: (TS13, immunohistochemistry) PMID:7507029; (TS15, immunohistochemistry) PMID:7507029
- Wif1: (TS14, RNA in situ) PMID:22008794
- Dhrs3: (TS17, RNA in situ) PMID:9853961
- Rgma (repulsive guidance molecule family member A): (TS17, RNA in situ) PMID:14678836
- Zic5: (TS14, RNA in situ) PMID:11044622
- Dmpk: (TS16, RNA in situ) PMID:12915312
- Nr2f2: (TS19, RNA in situ) PMID:20059953; (TS15, RNA in situ) PMID:20059953; 1 more
- Zdhhc5: (TS19, RNA in situ) PMID:20059953
- Mir103-2: (TS17, RNA in situ) PMID:20558326
- Hsp90ab1 (heat shock protein 90 alpha (cytosolic), class B member 1): (TS19, RNA in situ) PMID:20059953; (TS17, RNA in situ) PMID:20059953; 1 more
- Sncaip: (TS17, RNA in situ) PMID:20059953; (TS19, RNA in situ) PMID:20059953
- Btg2: (TS19, RNA in situ) PMID:15542835; (TS15, RNA in situ) PMID:20059953; 2 more
- 9030624G23Rik: (TS19, RNA in situ) PMID:20059953
- Zfp536: (TS19, RNA in situ) PMID:20059953
- Hoxb7: (TS19, RNA in situ) PMID:20059953; (TS15, RNA in situ) PMID:1983116; 2 more
- Hoxd3: (TS19, RNA in situ) PMID:20059953; (TS17, RNA in situ) PMID:20059953; 3 more
- Spry4: (TS17, RNA in situ) PMID:10498682; (TS19, RNA in situ) PMID:10330503
- Mir130b: (TS17, RNA in situ) PMID:20558326
- Hnrnpab: (TS15, RNA in situ) PMID:20059953; (TS17, RNA in situ) PMID:20059953
- Btf3: (TS17, RNA in situ) PMID:20059953; (TS19, RNA in situ) PMID:20059953; 1 more
- Spry1: (TS19, RNA in situ) PMID:10498682
- Zcchc8: (TS19, RNA in situ) PMID:20059953; (TS17, RNA in situ) PMID:20059953
- Chst15: (TS14, RNA in situ) PMID:17051481
- Sox10: (TS15, RNA in situ) PMID:12217323
- Zfp423: (TS15, RNA in situ) PMID:15048087; (TS15, RNA in situ) PMID:20059953; 3 more
- Ssbp2: (TS19, RNA in situ) PMID:20059953
- Mef2a: (TS15, RNA in situ) PMID:20059953; (TS19, RNA in situ) PMID:20059953; 1 more
- Hes5: (TS15, RNA in situ) PMID:16412699
- Tox3 (TOX high mobility group box family member 3): (TS15, RNA in situ) PMID:20059953; (TS19, RNA in situ) PMID:20059953
- Sub1: (TS15, RNA in situ) PMID:20059953; (TS17, RNA in situ) PMID:20059953; 1 more
- Tgfb1i1: (TS19, RNA in situ) PMID:20059953; (TS17, RNA in situ) PMID:11437454; 3 more
- Tnfrsf19: (TS15, RT-PCR) PMID:12781685
- Trim28: (TS15, RNA in situ) PMID:14613977
- Myod1: (TS18, immunohistochemistry) PMID:7588068; (TS19, RNA in situ) PMID:8404542; 11 more
- Apln: (TS15, RNA in situ) PMID:17412318
- Mid1: (TS19, RNA in situ) PMID:20059953
- Rhbdl3 (rhomboid like 3): (TS14, RNA in situ) PMID:11900977
- Snai2: (TS15, RNA in situ) PMID:9671584; (TS13, knock-in reporter) PMID:9659933; 5 more
- Hoxb5: (TS14, immunohistochemistry) PMID:1292750
- Sox9: (TS19, RNA in situ) PMID:20059953; (TS18, RNA in situ) PMID:10556064; 2 more
- Col6a1: (TS15, RNA in situ) PMID:12466855
- Nupr1: (TS15, RT-PCR) PMID:12781685
- Tfdp2: (TS17, RNA in situ) PMID:20059953
- Tshz1: (TS17, RNA in situ) PMID:20059953; (TS19, RNA in situ) PMID:20059953; 2 more
- Nab1: (TS15, RT-PCR) PMID:12781685
- Onecut1: (TS19, RNA in situ) PMID:20059953; (TS17, RNA in situ) PMID:20059953
- Meis3: (TS19, RNA in situ) PMID:20059953; (TS17, RNA in situ) PMID:20059953
- Men1: (TS17, RNA in situ) PMID:20059953
- Snapc2: (TS19, RNA in situ) PMID:20059953
- Zdhhc21: (TS19, RNA in situ) PMID:20059953
- Grem1: (TS13, RNA in situ) PMID:10208746; (TS15, RNA in situ) PMID:10208746
- Cdh2: (TS15, immunohistochemistry) PMID:11171330
- Fus: (TS17, RNA in situ) PMID:20059953; (TS19, RNA in situ) PMID:20059953
- Polr2e (polymerase (RNA) II (DNA directed) polypeptide E): (TS17, RNA in situ) PMID:20059953; (TS15, RNA in situ) PMID:20059953
- Egr1: (TS17, RNA in situ) PMID:20059953; (TS15, RNA in situ) PMID:20059953; 1 more
- Lcorl: (TS19, RNA in situ) PMID:20059953
- Mllt1: (TS17, RNA in situ) PMID:20059953
- Sik1: (TS15, RNA in situ) PMID:12466855
- Spi1: (TS19, RNA in situ) PMID:20059953
- Kremen1: (TS17, RNA in situ) PMID:12421700
- Arid3a: (TS17, RNA in situ) PMID:20059953; (TS19, RNA in situ) PMID:20059953; 1 more
- Ybx2: (TS19, RNA in situ) PMID:20059953
- Cnbp: (TS15, RNA in situ) PMID:20059953; (TS19, RNA in situ) PMID:20059953; 1 more
- Kdr: (TS14, knock-in reporter) PMID:22129828
- Actn2: (TS18, immunohistochemistry) PMID:7588068
- Rbfox2: (TS19, RNA in situ) PMID:20059953; (TS15, RNA in situ) PMID:20059953; 1 more
- Atf7ip: (TS19, RNA in situ) PMID:10777215
- Etv5: (TS19, RNA in situ) PMID:20059953; (TS15, RNA in situ) PMID:20059953; 1 more
- Hs6st2 (heparan sulfate 6-O-sulfotransferase 2): (TS15, RNA in situ) PMID:15499561; (TS13, RNA in situ) PMID:15499561
- Phf13: (TS19, RNA in situ) PMID:20059953; (TS17, RNA in situ) PMID:20059953
- Hoxb9: (TS13, RNA in situ) PMID:9334279; (TS15, RNA in situ) PMID:36041259; 2 more
- Pias2 (protein inhibitor of activated STAT 2): (TS19, RNA in situ) PMID:20059953
- Atoh1: (TS19, RNA in situ) PMID:20059953
- Cdk9: (TS19, RNA in situ) PMID:20059953
- Sowahb: (TS19, RNA in situ) PMID:20059953; (TS15, RNA in situ) PMID:20059953; 1 more
- Myf6: (TS19, RNA in situ) PMID:20059953; (TS19, RNA in situ) PMID:7720554; 3 more
- Snrpb: (TS17, RNA in situ) PMID:20059953; (TS15, RNA in situ) PMID:20059953
- Shroom3: (TS12, RNA in situ) PMID:14613977; (TS17, knock-in reporter) PMID:10589677; 1 more
- Ets2: (TS15, RNA in situ) PMID:12466855; (TS15, RNA in situ) PMID:20059953; 2 more
- Adh7: (TS15, RNA in situ) PMID:8621625
- Kank1: (TS17, RNA in situ) PMID:20059953
- Irx2: (TS17, RNA in situ) PMID:10704856
- Hoxb2 (homeobox B2): (TS17, RNA in situ) PMID:36041259
- Zfp248: (TS19, RNA in situ) PMID:20059953
- Sh3pxd2b: (TS17, RNA in situ) PMID:20059953
- Hivep2: (TS17, RNA in situ) PMID:20059953; (TS15, RNA in situ) PMID:20059953; 1 more
- Frzb: (TS15, RNA in situ) PMID:10654605
- Six1 (sine oculis-related homeobox 1): (TS19, RNA in situ) PMID:20059953; (TS14, RNA in situ) PMID:7720577; 6 more

Further genes annotated to more specific terms (87):
- Dync1i1 (dynein cytoplasmic 1 intermediate chain 1)
- Flnc (filamin C, gamma)
- Hipk3 (homeodomain interacting protein kinase 3)
- Synm (synemin, intermediate filament protein)
- Extl1 (exostosin-like glycosyltransferase 1)
- Tmsb10 (thymosin beta 10)
- Actn3 (actinin alpha 3)
- Cdkn1b (cyclin dependent kinase inhibitor 1B)
- Sned1 (sushi, nidogen and EGF-like domains 1)
- Sema6a (sema domain, transmembrane domain (TM), and cytoplasmic domain, (semaphorin) 6A)
- Msc (musculin)
- Hoxa3 (homeobox A3)
- Neb (nebulin)
- Fgf5 (fibroblast growth factor 5)
- Mylpf (myosin light chain, phosphorylatable, fast skeletal muscle)
- Tbx1 (T-box 1)
- Dlg1 (discs large MAGUK scaffold protein 1)
- Myot (myotilin)
- Ippk (inositol 1,3,4,5,6-pentakisphosphate 2-kinase)
- Flrt2 (fibronectin leucine rich transmembrane protein 2)
- Rbp7 (retinol binding protein 7, cellular)
- Fgf10 (fibroblast growth factor 10)
- Hdac9 (histone deacetylase 9)
- B3gnt5 (UDP-GlcNAc:betaGal beta-1,3-N-acetylglucosaminyltransferase 5)
- Foxf1 (forkhead box F1)
- Sema3e (sema domain, immunoglobulin domain (Ig), short basic domain, secreted, (semaphorin) 3E)
- Itga6 (integrin alpha 6)
- Popdc2 (popeye domain containing 2)
- Bcor (BCL6 interacting corepressor)
- Aebp1 (AE binding protein 1)
- Pitrm1 (pitrilysin metallepetidase 1)
- Sfrp1 (secreted frizzled-related protein 1)
- Rbm24 (RNA binding motif protein 24)
- Pkd1 (polycystin 1, transient receptor potential channel interacting)
- Ttn (titin)
- Vegfd (vascular endothelial growth factor D)
- Egfl6 (EGF-like-domain, multiple 6)
- Wnt16 (WNT family member 16)
- Adam19 (ADAM metallopeptidase domain 19)
- Igdcc4 (immunoglobulin superfamily, DCC subclass, member 4)
- Apod (apolipoprotein D)
- Nkx3-2 (NK3 homeobox 2)
- Hoxd8 (homeobox D8)
- Ror2 (receptor tyrosine kinase-like orphan receptor 2)
- Ror1 (receptor tyrosine kinase-like orphan receptor 1)
- Adam12 (ADAM metallopeptidase domain 12)
- Cfdp1 (craniofacial development protein 1)
- Tnc (tenascin C)
- En2 (engrailed 2)
- Crabp2 (cellular retinoic acid binding protein II)
- Sema5a (sema domain, seven thrombospondin repeats (type 1 and type 1-like), transmembrane domain (TM) and short cytoplasmic domain, (semaphorin) 5A)
- Six4 (sine oculis-related homeobox 4)
- Lama2 (laminin, alpha 2)
- Cryab (crystallin, alpha B)
- Bhlhe41 (basic helix-loop-helix family, member e41)
- Zeb1 (zinc finger E-box binding homeobox 1)
- Dmd (dystrophin, muscular dystrophy)
- Sfrp2 (secreted frizzled-related protein 2)
- Hoxa4 (homeobox A4)
- Itga5 (integrin alpha 5 (fibronectin receptor alpha))
- Nes (nestin)
- Nfix (nuclear factor I/X)
- Amer3 (APC membrane recruitment 3)
- Hoxa9 (homeobox A9)
- Bmper (BMP-binding endothelial regulator)
- Zfp24 (zinc finger protein 24)
- Scube3 (signal peptide, CUB domain, EGF-like 3)
- Emilin1 (elastin microfibril interfacer 1)
- Kitl (kit ligand)
- Rock2 (Rho-associated coiled-coil containing protein kinase 2)
- Prdm6 (PR domain containing 6)
- Sema3c (sema domain, immunoglobulin domain (Ig), short basic domain, secreted, (semaphorin) 3C)
- Tmod1 (tropomodulin 1)
- Hacd1 (3-hydroxyacyl-CoA dehydratase 1)
- Ambp (alpha 1 microglobulin/bikunin precursor)
- Musk (muscle, skeletal, receptor tyrosine kinase)
- Fzd9 (frizzled class receptor 9)
- Trim54 (tripartite motif-containing 54)
- Gbx1 (gastrulation brain homeobox 1)
- Pitx2 (paired-like homeodomain transcription factor 2)
- Itga7 (integrin alpha 7)
- Sparcl1 (SPARC-like 1)
- Vgll3 (vestigial like family member 3)
- Scube1 (signal peptide, CUB domain, EGF-like 1)
- Foxk1 (forkhead box K1)
- Msx1 (msh homeobox 1)
- Efna3 (ephrin A3)
